# Muller cell

Organism: Danio rerio
Source: Alliance of Genome Resources curated wild-type expression
Aspect: zebrafish anatomy

Glial cell of the retina that forms a support structure stretching radially across the thickness of the retina. Muller cell bodies are found in  the inner nuclear layer and send projection to the outer limiting membrane and inner limiting membrane.

Genes expressed here (33):
- sox2 (SRY-box transcription factor 2): (Larval:Day 5, RNA-seq) PMID:35390279; (Larval:Protruding-mouth, immunohistochemistry) PMID:19344499
- mirlet7f (microRNA let7f): (Adult, RT-PCR) PMID:20935637
- hes1 (hes family bHLH transcription factor 1): (Adult, RNA in situ) PMID:25339752
- prdm13 (PR domain containing 13): (Larval:Day 5, RNA-seq) PMID:35390279
- pax6a (paired box 6a): (Larval:Protruding-mouth, RNA in situ) PMID:18816851
- gfap (glial fibrillary acidic protein): (Larval:Protruding-mouth, immunohistochemistry) PMID:19748496; (Adult, immunohistochemistry) PMID:25485542; 4 more
- hepacama (hepatic and glial cell adhesion molecule a): (Adult, immunohistochemistry) PMID:31752924; (Adult, immunohistochemistry) PMID:24824219
- notch1a (notch receptor 1a): (Adult, RNA in situ) PMID:25339752
- ush1c (Usher syndrome 1C): (Larval:Day 5, immunohistochemistry) PMID:21757509; (Adult, immunohistochemistry) PMID:21757509
- hspd1 (heat shock protein family D (Hsp60) member 1): (Adult, RNA in situ) PMID:20935637
- tgfb3 (transforming growth factor, beta 3): (Adult, RNA in situ) PMID:32396062; (Larval:Days 7-13, RNA in situ) PMID:32396062; 1 more
- clrn1 (clarin 1): (Adult, immunohistochemistry) PMID:24045267
- cahz (carbonic anhydrase): (Larval:Protruding-mouth, immunohistochemistry) PMID:17436278; (Hatching:Long-pec, RNA in situ) PMID:33068532; 4 more
- gjd2a: (Hatching:Pec-fin, RNA-seq) PMID:34083742; (Larval:Day 5, RNA-seq) PMID:34083742; 3 more
- gjd2b (gap junction protein delta 2b): (Hatching:Long-pec, RNA-seq) PMID:34083742; (Hatching:Pec-fin, RNA-seq) PMID:34083742; 3 more
- rpe65c (retinoid isomerohydrolase RPE65 c): (Adult, immunohistochemistry) PMID:21676174
- notch3 (notch receptor 3): (Adult, RNA in situ) PMID:25339752
- neurog1 (neurogenin 1): (Larval:Protruding-mouth, immunohistochemistry) PMID:18718467
- elovl2 (ELOVL fatty acid elongase 2): (Larval:Days 7-13, RNA in situ) PMID:33276584
- vim (vimentin): (Adult, immunohistochemistry) PMID:30387501; (Adult, immunohistochemistry) PMID:27159642
- mdka (midkine a): (Adult, immunohistochemistry) PMID:25803551; (Larval:Protruding-mouth, RNA in situ) PMID:19263476
- panx1b (pannexin 1b): (Adult, immunohistochemistry) PMID:34769181
- rlbp1a (retinaldehyde binding protein 1a): (Pharyngula:Prim-25, RNA in situ) PMID:33068532; (Larval:Protruding-mouth, RNA in situ) PMID:18701683; 5 more
- glula (glutamate-ammonia ligase (glutamine synthase) a): (Larval:Protruding-mouth, RNA in situ) PMID:17289917; (Larval:Day 5, RT-PCR) PMID:36047082; 6 more
- serpine3 (serpin peptidase inhibitor, clade E (nexin, plasminogen activator inhibitor type 1), member 3): (Adult, RNA in situ) PMID:35727138
- mmp2 (matrix metallopeptidase 2): (Larval:Protruding-mouth, immunohistochemistry) PMID:23326364
- vsx2 (visual system homeobox 2): (Larval:Day 5, RNA in situ) PMID:33987914
- stil (STIL centriolar assembly protein): (Adult, RT-PCR) PMID:23166330
- ptf1a (pancreas associated transcription factor 1a): (Larval:Day 5, RNA-seq) PMID:35390279
- crb2a (crumbs cell polarity complex component 2a): (Adult, immunohistochemistry) PMID:32817065
- notch1b (notch receptor 1b): (Adult, RNA in situ) PMID:25339752
- slc1a2b (solute carrier family 1 member 2b): (Adult, immunohistochemistry) PMID:28612046; (Larval:Day 5, immunohistochemistry) PMID:28612046
- opn9 (opsin 9): (Adult, RNA in situ) PMID:27167972

Identifier: ZFA:0009280
Synonyms: Mueller cell; Muller cells
Parent terms: is a astrocyte; part of retinal inner nuclear layer
